gga-miR-6696-3p
Gallus gallus, miRDB v6.0

Method: targets predicted by MirTarget, scored from 50 to 100; a score above 80 is most likely real

Predicted targets, score 80 to 90 (17):
AHR1A, CD200R1B, CDH18, CEPT1, COX19, G3BP2, GALNT1, HPS4, KLHL1, MIS18A, NKAIN3, NR2E1, PPIL2, RGCC, STAG2, TPX2, YIPF5

Predicted targets, score 90 to 100 (4):
- PTPRT (protein tyrosine phosphatase, receptor type T)
- SLC43A2 (solute carrier family 43 member 2)
- STMP1 (short transmembrane mitochondrial protein 1)
- ZNF276 (zinc finger protein 276)

Transcript models since retired from RefSeq, score 80 or more (12):
XM_004946993, XM_015296786, XM_015278958, XM_015296788, XM_015278653, XM_004946990, XM_004945639, XM_004946986, XM_015296783, XM_015296784, XM_015296785, XM_417344
